Gene group: Zn regulated GTPase metalloprotein activator 1 family (ZNG1)
Species: Homo sapiens
Database: HGNC gene groups
Description: References: PMID:35584702.
Identifier: HGNC group 3573
Parent terms: subgroup of GTPases

Members (5):
- ZNG1A (Zn regulated GTPase metalloprotein activator 1A)
- ZNG1B (Zn regulated GTPase metalloprotein activator 1B)
- ZNG1C (Zn regulated GTPase metalloprotein activator 1C)
- ZNG1DP (Zn regulated GTPase metalloprotein activator 1D, pseudogene)
- ZNG1E (Zn regulated GTPase metalloprotein activator 1E)
